# chitin catabolic process (GO:0006032)

Organism: Drosophila melanogaster
Source: FlyEnrichr library GO Biological Process 2018
Set type: genes annotated to a Gene Ontology biological process

Genes (17):
CG8460, Cht10, Cht11, Cht12, Cht2, Cht4, Cht5, Cht6, Cht7, Cht8, Cht9, Idgf1, Idgf2, Idgf3, Idgf4, Idgf5, Idgf6
